# PD229381

Organism: Homo sapiens
Source: Probes & Drugs

Targets (5):
- CYP1A2 (cytochrome P450 family 1 subfamily A member 2): biochemical pActivity 5.1
- CYP2C19 (cytochrome P450 family 2 subfamily C member 19): biochemical pActivity 5.4
- CYP2C9 (cytochrome P450 family 2 subfamily C member 9): biochemical pActivity 5.1
- CYP3A4 (cytochrome P450 family 3 subfamily A member 4): biochemical pActivity 4.65
- FTL (ferritin light chain): biochemical pActivity 4.65
